Disease: xeroderma pigmentosum group B
Species: Rattus norvegicus
Database: Rat Genome Database disease ontology annotations
Description: A xeroderma pigmentosum characterized by that has material basis in mutation in the ERCC3 gene on chromosome 2q14.
Identifier: DOID:0110850
Synonyms: xeroderma pigmentosum, complementation group B; XPB; XPBC
Parent terms: is a xeroderma pigmentosum
Evidence codes: ISO sequence orthology; ISS sequence or structural similarity

Genes annotated directly (1):
- Ercc3 (ERCC excision repair 3, TFIIH core complex helicase subunit): ISO from CTD; ISO from OMIM; ISO from ClinVar PMID:16947863; 1 more
